Set: Human foamy virus pol
Species: Homo sapiens
Database: Enrichr library Virus-Host PPI P-HIPSTer 2020
Set type: human proteins that interact, or are predicted to interact, with a virus or viral protein
Resource: http://phipster.org/

Genes (104):
- ABI1 (abl interactor 1)
- AHCY (adenosylhomocysteinase)
- APP (amyloid beta precursor protein)
- ARHGEF4 (Rho guanine nucleotide exchange factor 4)
- ARRB2 (arrestin beta 2)
- ATM (ATM serine/threonine kinase)
- B2M (beta-2-microglobulin)
- BAG3 (BAG cochaperone 3)
- BAG6 (BAG cochaperone 6)
- BCAR1 (BCAR1 scaffold protein, Cas family member)
- BRCA1 (BRCA1 DNA repair associated)
- BRD4 (bromodomain containing 4)
- CBX5 (chromobox 5)
- CCNT1 (cyclin T1)
- CD2AP (CD2 associated protein)
- CD8A (CD8 subunit alpha)
- CDK2 (cyclin dependent kinase 2)
- CTNNB1 (catenin beta 1)
- DIAPH1 (diaphanous related formin 1)
- DOCK1 (dedicator of cytokinesis 1)
- EGFR (epidermal growth factor receptor)
- ELAVL1 (ELAV like RNA binding protein 1)
- EP300 (EP300 lysine acetyltransferase)
- EP400 (E1A binding protein p400)
- EPRS1 (glutamyl-prolyl-tRNA synthetase 1)
- ERVK-10 (endogenous retrovirus group K member 10)
- ERVK-11 (endogenous retrovirus group K member 11)
- ERVK-18 (endogenous retrovirus group K member 18)
- ERVK-19 (endogenous retrovirus group K member 19, envelope)
- ERVK-25 (endogenous retrovirus group K member 25)
- ERVK-6 (endogenous retrovirus group K member 6, envelope)
- ERVK-7 (endogenous retrovirus group K member 7)
- ERVK-8 (endogenous retrovirus group K member 8, envelope)
- ESPN (espin)
- ESR1 (estrogen receptor 1)
- EVL (Enah/Vasp-like)
- EZR (ezrin)
- FASLG (Fas ligand)
- FMNL1 (formin like 1)
- FN1 (fibronectin 1)
- FNBP4 (formin binding protein 4)
- FYN (FYN proto-oncogene, Src family tyrosine kinase)
- GIN1 (gypsy retrotransposon integrase 1)
- GRAPL (GRB2 related adaptor protein like)
- GRB2 (growth factor receptor bound protein 2)
- GSK3B (glycogen synthase kinase 3 beta)
- HCK (HCK proto-oncogene, Src family tyrosine kinase)
- HERVK_113
- HOXB2 (homeobox B2)
- HSP90AB1 (heat shock protein 90 alpha family class B member 1)
- HSPA4 (heat shock protein family A (Hsp70) member 4)
- HTT (huntingtin)
- ILK (integrin linked kinase)
- IRS2 (insulin receptor substrate 2)
- IRS4 (insulin receptor substrate 4)
- KMT2B (lysine methyltransferase 2B)
- LCP2 (lymphocyte cytosolic protein 2)
- LILRB1 (leukocyte immunoglobulin like receptor B1)
- LILRB2 (leukocyte immunoglobulin like receptor B2)
- LYN (LYN proto-oncogene, Src family tyrosine kinase)
- MEX3C (mex-3 RNA binding family member C)
- MSN (moesin)
- MYC (MYC proto-oncogene, bHLH transcription factor)
- NCK1 (NCK adaptor protein 1)
- NDUFA9 (NADH:ubiquinone oxidoreductase subunit A9)
- NPM1 (nucleophosmin 1)
- PEG10 (paternally expressed 10)
- PFAS (phosphoribosylformylglycinamidine synthase)
- PML (PML nuclear body scaffold)
- PSMD1 (proteasome 26S subunit, non-ATPase 1)
- RAD23B (RAD23 nucleotide excision repair protein B)
- SCAND3 (SCAN domain containing 3)
- SFN (stratifin)
- SIRT1 (sirtuin 1)
- SQSTM1 (sequestosome 1)
- SRC (SRC proto-oncogene, non-receptor tyrosine kinase)
- SRPK2 (SRSF protein kinase 2)
- STAT1 (signal transducer and activator of transcription 1)
- STAT3 (signal transducer and activator of transcription 3)
- SUMO2 (small ubiquitin like modifier 2)
- SYVN1 (synoviolin 1)
- TARS1 (threonyl-tRNA synthetase 1)
- TERF1 (telomeric repeat binding factor 1)
- TERF2 (telomeric repeat binding factor 2)
- TP53 (tumor protein p53)
- TRIB3 (tribbles pseudokinase 3)
- TRIM28 (tripartite motif containing 28)
- U2AF2 (U2 small nuclear RNA auxiliary factor 2)
- UBC (ubiquitin C)
- UBD (ubiquitin like modifier D)
- VARS1 (valyl-tRNA synthetase 1)
- VCAM1 (vascular cell adhesion molecule 1)
- VCP (valosin containing protein)
- WAS (WASP actin nucleation promoting factor)
- WASF1 (WASP family member 1)
- WT1 (WT1 transcription factor)
- YWHAB (tyrosine 3-monooxygenase/tryptophan 5-monooxygenase activation protein beta)
- YWHAE (tyrosine 3-monooxygenase/tryptophan 5-monooxygenase activation protein epsilon)
- YWHAG (tyrosine 3-monooxygenase/tryptophan 5-monooxygenase activation protein gamma)
- YWHAH (tyrosine 3-monooxygenase/tryptophan 5-monooxygenase activation protein eta)
- YWHAQ (tyrosine 3-monooxygenase/tryptophan 5-monooxygenase activation protein theta)
- YWHAZ (tyrosine 3-monooxygenase/tryptophan 5-monooxygenase activation protein zeta)
- ZIC5 (Zic family zinc finger 5)
- ZNF526 (zinc finger protein 526)
